Gene class: Prostate - Urothelial cells (cell type enriched in tissue)
Species: Homo sapiens
Database: Human Protein Atlas

Genes (165):
ADGRF1, ADGRF4, ADORA2B, ALS2CL, AMN, ANXA8, ANXA8L1, ARL14, ASS1, B3GALT5, B3GNT3, B3GNT5, BATF, BBLN, BLACAT1, C15orf62, CA13, CAPN8, CAPNS2, CCDC146, CD44, CEACAM5, CEACAM6, CIST1, CLCA2,
CLCA4, COX6B2, CRABP2, CRYBG2, CSAG3, CXCL17, CXCR2, CYP24A1, CYP4F12, CYP4F3, DEGS2, DMBT1, DQX1, DSG3, DUOX2, DUOXA2, EDDM13, EFHD2, EFNA5, ELF3, EPHA2, EPHX3, ERLIN1, ERN2, EVPLL,
F5, FAM3D, FGFR3, FOXQ1, FUT2, FUT3, FUT6, GABRP, GCSAM, GPR15LG, GPRC5A, GPX2, GRHL3, GSDMC, H2BC9, HAS2, HCAR3, HES1, HNF4G, HS3ST6, HSD17B13, HSD17B2, IFITM10, IL1RN, IL20RB,
ITGB6, IVL, KCNJ15, KLF5, KRT13, KRT16, KRT4, LCN2, LGALS4, LGALS7B, LY6D, LYPD3, LYPD5, MACC1, MAST4, MECOM, MMP13, MSLN, MSLNL, MST1R, MUC16, MUC4, MYEOV, NCCRP1, NHLH2,
NMU, NPBWR1, NRARP, OLFM4, OSBPL3, PADI1, PADI3, PCDH8, PCP4L1, PLAT, PLEKHA7, PLEKHN1, PTK6, PTPRH, PTPRZ1, RAB15, RAB38, RAPGEFL1, RASAL1, RHBDL2, RHCG, RHOV, RNF183, ROBO1, S100A14,
S100A16, S100P, SACK1A, SACK1C, SACK1E, SCGB1A1, SCGB3A1, SDCBP2, SDR16C5, SEMA4B, SERPINB13, SERPINB3, SLC13A2, SPACA4, ST6GALNAC1, STON2, SUSD4, TBX6, TCN1, TJP3, TLR5, TMEM170A, TMEM40, TMEM45B, TMPRSS11A,
TMPRSS11D, TMPRSS4, TNFRSF21, TRIM14, TRIM31, TRPM5, UGT1A8, UPK2, USH1G, VSIG10L2, VTCN1, VWCE, WDR72, WNT7B, ZSCAN4
